GO term: L-proline catabolic process
Species: Mus musculus
Database: Gene Ontology annotations
Description: The chemical reactions and pathways resulting in the breakdown of L-proline.
Identifier: GO:0006562
Synonyms: proline breakdown; proline catabolism; proline degradation
Parent terms: is a L-proline metabolic process; is a amino acid catabolic process; is a proteinogenic amino acid catabolic process
Aspect: biological process
Evidence codes: IBA biological aspect of ancestor; IEA electronic annotation; IMP mutant phenotype; ISO sequence orthology

Genes annotated directly (4):
- Prodh2 (proline dehydrogenase (oxidase) 2): involved in, IEA
- Prodh (proline dehydrogenase): involved in, IMP PMID:10192398; IMP PMID:27705802; IEA; IBA
- Aldh4a1 (aldehyde dehydrogenase 4 family, member A1): involved in, IMP PMID:36223657; IEA
- Dao (D-amino acid oxidase): involved in, IBA; IEA; ISO
